Relations of Homo sapiens CARD9 in curated interaction databases, through Pathway Commons

CARD9 interacts with ABLIM1 (IntAct/BioGRID) [PMID 25416956]; AKAP9 (BioGRID) [PMID 33961781]; AMOTL2 (IntAct/BioGRID) [PMID 25416956, 32296183]; ARL16 (BioGRID) [PMID 33961781]; ATN1 (IntAct) [PMID 32814053]; AXIN1 (IntAct/BioGRID) [PMID 26871637]; BCL10 (BIND/IntAct/BioGRID/HPRD) [PMID 11053425, 22267217, 25416956, 28765954, 33789983, 35727133]; BICDL2 (BioGRID) [PMID 33961781]; BLZF1 (IntAct/BioGRID) [PMID 25416956]; C1orf94 (IntAct/BioGRID) [PMID 25416956]; C2CD6 (IntAct/BioGRID) [PMID 25416956]; CABP2 (IntAct/BioGRID) [PMID 32296183]; CARD10 (IntAct/BioGRID) [PMID 32296183]; CASP8 (IntAct) [PMID 22267217]; CBX8 (IntAct/BioGRID) [PMID 32296183]; CCDC120 (IntAct) [PMID 32296183]; CCDC13 (IntAct/BioGRID) [PMID 32296183]; CCDC136 (BioGRID) [PMID 32296183]; CCDC85B (IntAct/BioGRID/HPRD) [PMID 16189514]; CCDC88B (IntAct/BioGRID) [PMID 32296183]; CCHCR1 (IntAct/BioGRID) [PMID 25416956, 29892012]; CDC37 (IntAct/BioGRID) [PMID 32296183]; CDCA7L (IntAct/BioGRID) [PMID 25416956, 29892012]; CDK2AP1 (IntAct/BioGRID) [PMID 32296183]; CDK5RAP2 (IntAct/BioGRID) [PMID 26186194, 28514442, 33961781].
CARD9 interacts with CEP135 (IntAct/BioGRID) [PMID 26186194, 28514442]; CEP57L1 (IntAct/BioGRID) [PMID 25416956]; CEP70 (IntAct/BioGRID) [PMID 25416956]; CIMIP4 (IntAct/BioGRID) [PMID 32296183]; CSNK2A1 (BioGRID) [PMID 17936701]; CWF19L2 (IntAct/BioGRID) [PMID 25416956, 32296183]; CYSRT1 (IntAct) [PMID 32296183]; DAXX (IntAct/BioGRID) [PMID 25416956]; DDIT4L (IntAct) [PMID 32296183]; DISC1 (IntAct/BioGRID) [PMID 32296183]; DUSP13A (BioGRID) [PMID 25416956, 32296183]; DUSP13B (IntAct/BioGRID) [PMID 25416956, 32296183]; DVL2 (IntAct/BioGRID) [PMID 27107012]; EDC3 (IntAct/BioGRID) [PMID 26186194, 28514442]; EEF1A2 (BioGRID) [PMID 33961781]; EFHC2 (IntAct/BioGRID) [PMID 32296183]; EIF4A3 (IntAct/BioGRID) [PMID 32296183]; EIF4E2 (IntAct/BioGRID) [PMID 25416956]; ENOPH1 (IntAct/BioGRID) [PMID 28514442, 33961781]; FAM124B (IntAct/BioGRID) [PMID 25416956]; FAM161A (IntAct/BioGRID) [PMID 25416956, 31515488, 32296183]; FAM161B (IntAct/BioGRID) [PMID 32296183]; FAM50B (IntAct/BioGRID) [PMID 25416956]; FAM90A1 (IntAct/BioGRID) [PMID 32296183]; FGF4 (BioGRID) [PMID 33961781].
CARD9 interacts with FOXD4L1 (IntAct/BioGRID) [PMID 32296183]; GAS8 (IntAct/BioGRID) [PMID 32296183]; GEM (IntAct/BioGRID) [PMID 32296183]; GSTT2B (IntAct/BioGRID) [PMID 28514442, 33961781]; HDGFL2 (BioGRID) [PMID 33961781]; HMBOX1 (IntAct/BioGRID) [PMID 25416956]; HNRNPA1L2 (BioGRID) [PMID 33961781]; HOXB5 (IntAct/BioGRID) [PMID 32296183]; HSF2BP (IntAct/BioGRID) [PMID 32296183]; IHO1 (IntAct/BioGRID) [PMID 25416956, 32296183]; IKZF3 (IntAct/BioGRID) [PMID 32296183]; INO80B (IntAct/BioGRID) [PMID 32296183]; IQCE (IntAct/BioGRID) [PMID 24722188]; KANK2 (IntAct/BioGRID) [PMID 32296183]; KCTD9 (IntAct/BioGRID) [PMID 25416956]; KIAA0408 (IntAct/BioGRID/HPRD) [PMID 16189514, 31515488]; KIAA1328 (IntAct/BioGRID) [PMID 32296183]; KIF9 (IntAct/BioGRID) [PMID 25416956]; KIFC3 (IntAct/BioGRID) [PMID 32296183]; KLK6 (IntAct) [PMID 32814053]; KRT15 (IntAct/BioGRID) [PMID 32296183]; KRT16 (IntAct/BioGRID) [PMID 32296183]; KRT19 (IntAct/BioGRID) [PMID 25416956, 31515488]; KRT31 (IntAct/BioGRID) [PMID 25416956]; KRT40 (IntAct/BioGRID) [PMID 25416956].
CARD9 interacts with KRT75 (IntAct/BioGRID) [PMID 32296183]; KRTAP10-1 (BioGRID) [PMID 25416956]; KRTAP10-3 (BioGRID) [PMID 25416956]; KRTAP10-5 (IntAct/BioGRID) [PMID 25416956]; KRTAP5-7 (IntAct/BioGRID) [PMID 32296183]; L3MBTL2 (IntAct/BioGRID) [PMID 32296183]; LENG1 (IntAct/BioGRID) [PMID 25416956, 32296183]; LMO1 (IntAct/BioGRID) [PMID 25416956]; LMO3 (IntAct/BioGRID) [PMID 32296183]; LNX1 (IntAct/BioGRID) [PMID 32296183]; LZTS1 (IntAct/BioGRID) [PMID 32296183]; LZTS2 (IntAct/BioGRID) [PMID 25416956]; MALT1 (IntAct) [PMID 22267217]; MCRS1 (IntAct/BioGRID) [PMID 32296183]; MEOX2 (IntAct/BioGRID) [PMID 25416956, 32296183]; MFAP1 (IntAct/BioGRID) [PMID 25416956, 32296183]; MID2 (IntAct/BioGRID) [PMID 32296183]; MYO15B (BioGRID) [PMID 32296183]; NECAB2 (IntAct/BioGRID) [PMID 25416956]; NFRKB (IntAct/BioGRID) [PMID 26186194, 28514442]; NOP10 (BioGRID) [PMID 33961781]; NTAQ1 (IntAct/BioGRID) [PMID 32296183]; OTUD1 (BioGRID) [PMID 33789983]; PAK5 (IntAct/BioGRID) [PMID 25416956, 31515488, 32296183]; PBX2 (IntAct/BioGRID) [PMID 25416956].
CARD9 interacts with PHC2 (IntAct/BioGRID) [PMID 25416956]; PHETA1 (IntAct/BioGRID) [PMID 28514442, 33961781]; PIBF1 (BioGRID) [PMID 32296183]; PICK1 (IntAct/BioGRID) [PMID 32296183]; PIGH (BioGRID) [PMID 33961781]; PKP2 (IntAct/BioGRID) [PMID 32296183]; PNMA5 (IntAct/BioGRID) [PMID 25416956]; PPP1R18 (IntAct/BioGRID) [PMID 25416956, 31515488, 32296183]; PRKAR2B (BioGRID) [PMID 33961781]; PRPF18 (IntAct/BioGRID) [PMID 32296183]; PSMA4 (IntAct/BioGRID) [PMID 32296183]; PSMD14 (BioGRID) [PMID 30745168]; PYCARD (IntAct) [PMID 22267217]; RBAK (IntAct/BioGRID) [PMID 32296183]; RIGI (BioGRID) [PMID 32513696]; RPS8 (BioGRID) [PMID 33961781]; RTP5 (IntAct/BioGRID) [PMID 25416956]; SAXO1 (IntAct/BioGRID) [PMID 32296183]; SCNM1 (IntAct/BioGRID) [PMID 32296183]; SHISA6 (IntAct/BioGRID) [PMID 32296183]; SLAIN1 (IntAct/BioGRID) [PMID 32296183]; SNX33 (BioGRID) [PMID 33961781]; SPATA6 (IntAct) [PMID 32296183]; SSX2IP (IntAct/BioGRID) [PMID 25416956, 27107012]; STMN3 (IntAct/BioGRID) [PMID 32296183].
CARD9 interacts with STX11 (IntAct/BioGRID) [PMID 25416956]; SUMO1 (IntAct/BioGRID) [PMID 25416956]; TASOR2 (IntAct/BioGRID) [PMID 25416956, 32296183]; TCEANC (IntAct/BioGRID) [PMID 25416956, 32296183]; TCL1A (IntAct/BioGRID) [PMID 25416956, 32296183]; TFIP11 (IntAct/BioGRID) [PMID 25416956, 32296183]; THEM4 (IntAct/BioGRID) [PMID 28514442]; TLE5 (IntAct/BioGRID) [PMID 25416956, 31515488]; TNFAIP1 (IntAct/BioGRID) [PMID 25416956]; TNS4 (IntAct/BioGRID) [PMID 32296183]; TRIM14 (IntAct/BioGRID) [PMID 32296183]; TRIM23 (IntAct/BioGRID) [PMID 25416956, 31515488]; TRIM29 (IntAct/BioGRID) [PMID 25416956]; TRIM42 (IntAct/BioGRID) [PMID 25416956]; TRIM54 (IntAct/BioGRID) [PMID 25416956]; TRIM62 (BioGRID) [PMID 26488816, 27779380, 29073062, 33093067]; TSGA10IP (IntAct/BioGRID) [PMID 32296183]; TSNAX (IntAct/BioGRID) [PMID 25416956]; UBE2I (BioGRID) [PMID 32296183]; UNKL (IntAct/BioGRID) [PMID 32296183]; USH1G (IntAct/BioGRID) [PMID 32296183]; USP15 (IntAct/BioGRID) [PMID 25416956, 31515488, 33093067]; USP2 (IntAct/BioGRID) [PMID 32296183]; VCPKMT (IntAct/BioGRID) [PMID 32296183]; VHL (BioGRID) [PMID 17936701].
CARD9 interacts with VPS28 (IntAct/BioGRID) [PMID 25416956, 26871637]; YES1 (IntAct/BioGRID) [PMID 32296183]; ZBTB16 (IntAct/BioGRID) [PMID 32296183]; ZC2HC1C (IntAct/BioGRID) [PMID 32296183]; ZCCHC7 (IntAct/BioGRID) [PMID 25416956]; ZGPAT (IntAct/BioGRID) [PMID 32296183]; ZMYM5 (IntAct/BioGRID) [PMID 32296183]; ZNF121 (IntAct/BioGRID) [PMID 32296183]; ZNF19 (IntAct/BioGRID) [PMID 32296183]; ZNF20 (IntAct/BioGRID) [PMID 32296183]; ZNF224 (IntAct) [PMID 32296183]; ZNF250 (IntAct/BioGRID) [PMID 25416956, 32296183]; ZNF417 (IntAct/BioGRID) [PMID 25416956]; ZNF426 (IntAct/BioGRID) [PMID 32296183]; ZNF572 (IntAct/BioGRID) [PMID 25416956, 31515488, 32296183]; ZNF587 (IntAct/BioGRID) [PMID 25416956, 32296183]; ZNF620 (IntAct/BioGRID) [PMID 32296183]; ZNF655 (IntAct/BioGRID) [PMID 25416956, 32296183]; ZNF688 (IntAct/BioGRID) [PMID 26871637, 32296183]; ZNF774 (IntAct/BioGRID) [PMID 32296183]; ZNF785 (BioGRID) [PMID 26871637, 32296183]; ZNF829 (IntAct/BioGRID) [PMID 32296183]; ZRANB1 (IntAct/BioGRID) [PMID 32296183]; ZZZ3 (IntAct/BioGRID) [PMID 32296183].